Transcription factor: EMSY (EMSY transcriptional repressor, BRCA2 interacting)
Organism: Homo sapiens
Source: TFLink, small- and large-scale evidence (part 1 of 2)

Targets (6043):
GPX8, EXOSC5, TCAIM, SETD6, SLC35B1, EAPP, TIMM10B, ARHGAP11A, CLP1, LDHA, MSRA, SCFD1, MTERF4, DCLRE1A, WDPCP, CHCHD3, TIMM10, G6PC3, NOX5, ZBTB43, CELA2B, ZBED5, AP4E1, LBHD1, RPL29,
FHL2, SYTL2, NTMT1, PDZD11, PLEKHA4, PSMC2, VWA8, PIP5K1A, WASF1, GPATCH4, PREPL, IKBKG, COPB2, CSNK2A1, ABCC1, GORAB, ZNF436, APOBEC3C, FAR1, USP44, CREB3, ZSCAN20, SCLY, APTX, YARS2,
ZNF519, APOC1, DNAJC11, ARAP1, ZMAT2, PTCD2, ASB9, UPK3BL1, CGGBP1, SLC9A6, PDIK1L, SPTY2D1, SRGAP3, GEMIN7, B4GALT6, TMEM140, POLR2L, ELOA, CARMIL1, RC3H1, PUS10, ADK, TJP2, PRG3, POLR2M,
QTRT2, ACTMAP, NKIRAS2, DCTN5, ZNF282, C10orf143, CHCHD7, GRN, MED19, YBEY, MKNK1, EXOSC3, TRBC2, MYG1, SAMD8, PLSCR3, IQCK, OS9, CDC25C, TMEM150B, ZFP91, POPDC3, TMEM208, CTNNBL1, SACK1H,
YES1, MRPS15, FARP2, CRIPAK, SNRNP200, NF1, ZDHHC16, UBR2, IWS1, IL1B, SRP54, DVL2, DENND2B, MYH10, PIK3R4, DALRD3, OGFOD2, PIH1D2, UBR4, ELK4, TANC1, UXT, FYRD1, EIF3F, LMBR1,
STX7, TMX2, FOXA3, SIRAL1, SRSF3, MTMR9, CFDP1, FBXL9P, TAF12, TADA3, GLIPR1L2, GTF2F1, MRPL55, ALKBH7, YWHAZ, ZKSCAN8, DUSP10, ASB5, ATP5MG, NAPB, GTF2H3, EED, KCTD7, TBCD, MORC2,
CSNK1A1, EPHB4, PDCL, RNF135, FRAT1, RPS13, CUL5, RIMOC1, PI4K2A, RBM33, FCGR1A, CYTH2, GOT1, ETV1, CPEB4, NDOR1, EXOC1, OSBPL8, EIF4ENIF1, E4F1, RAP1GAP2, NOB1, GLG1, WBP1L, SPRED2,
CPSF4, AHCTF1, ZMPSTE24, DCAF17, MORN4, CARD8, STKLD1, RFWD3, MTRF1, PAXBP1, TUBA1C, TMBIM4, MAPK8IP3, SNAPC2, GSTM4, CCT8, SIRT1, LRRC40, C1QC, MSANTD3, CTR9, POR, CHIC2, LIN37, UBE2E3,
NXT2, NUP133, GSTA4, SNX24, MEF2C, CCDC86, ELMO1, KIF14, NAP1L4, CERT1, VMP1, FASTKD5, SPATA2, CPOX, SIRT2, ZNF24, CYB5D2, ARID4B, FCGRT, ACP1, GFER, PHTF1, SPATA24, OLAH, USP42,
POLE3, TRAPPC3, RPS8, MCMBP, PEX3, BBS10, RPL37, CLIP4, ENDOV, ADIPOR2, SLC8B1, CEP85, ZNF646, IMPDH2, XRCC6, ZFYVE19, SESN1, LSM7, PPP1R10, LDHB, AGPS, STIM1, DERPC, UBA2, PBK,
TRAK1, PRPF19, ZNF568, MPHOSPH8, CCDC152, MANF, SLC38A6, KLHL20, ATG4A, RUSC2, TIAM2, PDCD2, KDM2A, ZDHHC4, CCDC159, PSME3, VAC14, HPS5, DDX52, IPPK, R3HDM2, OR6K6, PSMD6, UBAP2L, COA1,
F8, EMC10, TASOR2, TRMT2A, PTPRQ, POLR1G, TMEM33, ARHGEF7, ZSCAN25, NPR3, COA6, SLC35F4, KNL1, XRN1, PALB2, DLX1, TMEM79, PTPN4, ANAPC4, RESF1, CDC40, ZNF511-PRAP1, FAM187A, POFUT4, NRAS,
THAP12, CAB39L, EEF1AKMT4-ECE2, GON7, KIF2C, CLCN3, POFUT2, ZSWIM9, SEC11C, TAT, SLX9, ZNF561, BTK, NOC2L, CFAP97, PSMD11, YME1L1, THBS3, INPP5K, ZNF778, CAP1, RTEL1, NAXD, DMAC2, HOOK2,
MRPL32, RAB5IF, RINT1, TBC1D22B, ELP3, OTUD5, ZNF121, HSPA4L, ANKRD12, DHX8, NFKBIB, C19orf47, ECPAS, BCAT2, TREX2, DMAC2L, CLCN6, RBFA, SYF2, GTF3C6, C1orf74, CCDC51, ARHGEF1, FBXW7, PABPN1,
NDUFB2, NPIPB2, CNTROB, CALM2, ELP6, STK3, THOC3, RARA, YTHDC1, ASH1L, UBP1, SLC44A1, CDC73, EEF1D, STXBP4, OSBPL7, GPS1, TOR1AIP1, LAMA3, IK, LRRC57, MRPL36, ANAPC11, NRDC, RAB11A,
SNAPC5, AAMP, ATP5PF, GRM8, SLC61A1, PLEKHG1, CPS1, CRISP1, PTPRB, UCKL1, CENPX, PRR3, CCNDBP1, HAUS7, MARK4, ZNF629, FCRLB, PLEKHG4, KDM8, SUPT7L, PARK7, APEX2, RPL23, TTLL12, MYO9A,
AKR7A2, PGCKA1, LRRC47, NELFA, ATP11A, CCNA2, TALDO1, ECSIT, ZBTB5, RUVBL2, NUP160, DCAF11, PLXNA1, PPP4R3A, TTC9C, IPCEF1, VMAC, MIA2, PKIB, CKS1B, TYW3, GSTM2, RPL17, ZNF335, FKBP9,
STRA6, KMT2C, GGNBP2, ITGA7, CDC23, PNISR, AHI1, WFDC3, CREB3L4, H3C1, SLC38A9, RPL9, CHMP6, CIAO2A, UNC5B, NREP, ZMYM3, PARG, ICE1, HSPA5, CDK13, UBQLN4, PSMB1, PSMC3IP, ATG10,
UTP3, PARN, MDP1, BCKDHB, CRADD, NAV1, SMAD2, PMVK, PCIF1, GABARAP, POLR3D, HK3, CDK11A, ELF2, MRPS35, GPAT3, ZNF687, MAGEA12, ZC3H10, RIBC1, TMEM70, HNRNPA0, TMEM18, CCAR1, EIF2AK3,
HSPB3, FAM133B, PET117, MRPS30, NR1I2, INO80B-WBP1, TIMM23, CEP63, SOX7, ADIPOR1, B4GALT7, WDR5, GPNMB, OLR1, NUP54, PLA2G6, TACO1, TTC17, TUBD1, SUPT16H, ZDHHC17, DGKA, ZNF48, ANKRD24, CD33,
CDK10, NUMA1, NUP155, TRUB1, RNASEH1, COMMD5, ERBB2, PRPF6, SPHK1, TLR1, TMEM161B, CFAP263, IER3IP1, RAB2B, CNNM3, NPLOC4, WBP2NL, PCCB, HMG20A, GTPBP3, SEC11A, SLC30A8, RAB4A, CCDC77, SNX29,
CIZ1, FUZ, DPF3, PIK3R3, KIAA1143, ARPC4-TTLL3, PMPCA, APLNR, HS6ST2, TRIM67, ALKBH2, PPRC1, TRAPPC10, LYPLA2, CASS4, TEAD1, AQR, SNAPC4, ZNF331, BEND6, RAB24, DCTN1, MTLN, BIN1, CCNB3,
FAM184A, IL1R1, BOLA1, KDELR2, ADSS1, FAM20B, NAA38, NF2, ENPP3, PLK3, GOLGA4, RPAP1, DHRS7B, NUF2, PRELID1, CHM, HMGB1, ZNF776, NID2, OR10S1, VRTN, MARCHF7, CCDC157, ABL1, IL15RA,
ARMH3, ABCC8, POLD3, COA5, SSBP1, COX5A, COQ3, LONP1, SRRM1, RACK1, SLC5A12, UMPS, PPP6R3, SHCBP1, LAP3, PKIG, ASB6, SLIRP, TIAL1, DDB1, ETDC, ZNF749, TTYH1, ABCB11, BAG6,
TARS1, TOMM5, ORC6, FCHO2, SLC35A4, RFX8, HIRIP3, CATSPERD, MCF2L, SNAP29, FTSJ3, ANO10, SDK1, GANC, COX11, RAB21, DCAF10, NDUFS6, PDCD7, ARMH4, TBC1D23, RAB11B, DERL2, GNS, USP34,
DNAJC19, SRP72, SLC35E1, BLMH, ATAD1, QRICH1, FAM135A, ILF3, DHDDS, TMEM230, GNPDA1, RNF7, CPSF1, MCRIP2, ZKSCAN1, ATP1A1, ING4, ANKRD49, ING1, PARP14, SF3B2, MARCHF8, GALNT11, PSMD8, IDS,
TPH2, TXNIP, PAK1IP1, ZNF223, RBL1, UCHL5, SRD5A1, IFT74, CCNG2, CNBD2, VWA7, COG4, EML3, DCAF13, BCL3, CASP10, CXCL13, RAD23A, NFIA, SUGCT, ACSM1, TNIP2, PEMT, COQ5, IQCC,
SLC39A9, ISG20L2, ADO, RIC1, UBE3B, CAMK2G, SLC39A8, DAD1, L3MBTL2, AFP, BCL2L2, ARL8B, TRAJ5, C11orf40, ACACB, ATXN2, METTL9, SELENOP, RAB5A, SLC30A9, RGS3, USP39, MRTO4, RCHY1, ZNF410,
FUNDC2, PSME3IP1, CFAP410, MAP2K5, PUS7L, SLC52A2, ZNF628, MRPL47, MNS1, CES5A, GLOD4, HDAC2, METTL6, C22orf39, LYAR, COX7B, GDPD5, UBE2F, URM1, HSPD1, THAP4, E2F4, SUGT1, HGD, GLRX5,
PDHB, UBFD1, BDP1, CRYBA2, RTF2, ATPSCKMT, SLMAP, CUL2, TMEM45B, POLR2J2, LAMTOR5, LCMT1, GPBP1, CLU, TRIM16L, PFDN1, SPATC1, THOC5, NFKBIL1, TAF8, TRAPPC2L, LDAH, ARHGEF33, EHD2, SDS,
VPS9D1, PARP2, BRWD3, ZNF789, PDCD6IP, ALDH1A1, TYSND1, DYNC1LI1, NUP37, LIPT1, TIMM50, ALKBH3, FAM76A, RIOK2, CNRIP1, GNL3, SLC25A38, EYA3, PEX6, DNA2, PPM1B, PRMT9, TCF7L2, ARHGEF2, ERP44,
ZNF426, SDR39U1, COA7, PES1, COA8, ZFP62, ZDHHC13, CHGA, RPL35A, RABGEF1, KIR3DL1, MBTPS1, ANAPC13, ZNF613, ERG28, FARS2, ARL2-SNX15, ILF2, SMC3, ITPA, ADPRS, MSI2, CIAO1, CFAP251, ZNF425,
ZNF200, RELN, ERLIN2, WIPF1, MRPL24, BPNT1, NKAPD1, NIT1, DDX46, GNL1, PHB2, UBE2I, ARF6, YY1, AAR2, FADD, AHCYL1, WDR89, PPP2CB, MAIP1, SNIP1, ERP29, SETD7, AIMP2, C12orf76,
TMEM97, NUP98, CD59, CCNC, MTX2, GTF3C3, COA3, SUCLG1, CNOT6L, RING1, NDUFV3, NBAS, STIL, TRMU, ELMOD3, RPL8, CNTNAP2, PDE12, H3C15, HSPBP1, ZNF175, GALK2, TOP3A, TBL1XR1, VRK1,
LSM14A, AFMID, GDF15, RAB5B, AMBP, SMARCD3, YIPF7, AIMP1, TGFB2, RBM12B, AP3M1, HADH, RAC1, PPIH, HIVEP3, MATN2, ANKS3, THAP10, EFHB, STX1A, EMC7, CMAS, ILK, IGFBP4, TSTD2,
TAS1R1, SMARCAL1, GOLM2, TPM1, PSMC5, APMAP, NCAM1, SASS6, NDUFC1, FBXL19, SNX17, CCDC43, PRIMPOL, KMT2D, AP4M1, ZNF581, ZNF333, HIF1A, USP24, CALM3, PIGM, ENAM, ZNF212, FSAF1, TRAV40,
TMED10, GCLC, BLOC1S6, SENP3, ARFIP2, BLTP2, IPO13, NCKAP1L, BTN2A1, ENDOG, PRDX4, KIF15, ATP2B4, UBIAD1, SRP68, S100B, KLHDC10, PUSL1, DNAJC27, TGOLN2, UTP11, SSBP2, SLC22A15, ABCA7, COPS5,
ATF4, NIPA2, SURF2, PSMD9, MAN2A2, ISY1, HDAC4, VPS72, TRIM11, TDP1, LAMB2, CYB5R5, TBC1D14, C2orf42, RSRC1, RHOT1, BPGM, YIPF1, NDUFS3, FAU, MCC, RPS15, ZNF846, CYB5R4, LYPLA1,
MGME1, DDX5, GGT1, GSTCD, CLCN7, NDUFA10, PTPRC, RPL3, USP14, ALDH1A2, IDH3G, PLEKHA2, SYNGR2, MTX1, MADCAM1, ANKRD40, CIAO3, PHF23, ZNF500, NUDT12, TRMT44, AGTRAP, THG1L, ZWILCH, TJAP1,
IL4I1, DYSF, TRIM69, ZNF460, FLT3LG, KARS1, SPSB3, FBXO16, HLA-DMA, RUVBL1, ETFA, COL16A1, METAP1, PPP1R7, CHD4, MEST, HMGXB4, NME7, COX18, SLC30A5, PDGFA, UBE2L3, JAML, PASK, PSD,
TPM4, TOM1L2, PCDH9, GPR137B, KRTAP2-4, HIF1AN, HPS6, GAK, EME2, MRPL17, NCBP1, WDR27, RBM6, YIPF4, ATF7-NPFF, GGA3, TCN2, SLC35A2, NEMF, AGO1, TIMM21, SLCO6A1, MAGOHB, MAP3K13, MPHOSPH10,
MANBA, POP5, RPS21, ULK1, SEC61B, SSR1, RPGR, BANF1, WDR4, OR4K5, GTPBP1, PHF20, NAPG, KAT7, HMBS, KRTCAP2, WNK1, DDX27, TMEM37, BOC, SRSF4, TMEM101, ING5, SLC22A23, VEZT,
KCTD16, FANCC, NSMCE2, RPS26, MOB3A, UBE2Z, MAU2, EFCAB7, SGK2, SIGLEC12, SHOC2, CEP350, TMA16, ESPL1, CCDC163, COL12A1, LRPPRC, TRMO, PBXIP1, TEX12, NGDN, DHX16, GNA12, MCM6, TAF3,
CLDND1, PPHLN1, TDH, MED14, MBD4, CALHM3, LMF2, CNPY4, MLH3, AP5M1, MRGPRX2, LAMTOR3, ZBED8L, ACOT13, DTYMK, PCBP2, MECR, LONP2, MAP4, ATP1B1, BAG1, C19orf53, TRAPPC1, PHB1, ACTRT3,
ZCCHC4, HSD11B1L, MINDY3, SHKBP1, SNUPN, CYB561A3, KRT10, CDC45, DYNLL1, MRE11, UBE2E1, COPZ1, ERCC4, CUTC, ADAMTS3, TENT5C, RNF220, TKFC, TIMMDC1, RBM5, ITGB5, ZNF565, DNAJB11, SACK1E, HS2ST1,
RCAN1, FEN1, KCTD6, TTC4, GADD45GIP1, FASTKD2, VIRMA, MFSD1, HSPH1, ELAPOR1, TRAPPC6B, PTPRS, ABCE1, SAXO2, GCNT2, ZBTB11, KCTD5, PIK3R1, AURKB, MOCS3, AMPD3, CSPP1, GSPT1, ARF3, FBXW9,
DDX19A, CLEC7A, ACTR6, LYRM7, TUBA1B, NDUFAF2, NQO1, ADORA1, NUP62, KLHDC4, HUS1, TMEM131L, CRTC3, CYP46A1, CNST, YAP1, RNF4, EXOC8, CLTC, C1D, CDCA8, NAT10, OR8A1, SNRPF, NOP14,
CLIP1, NEU1, PFDN5, MAX, RBSN, THAP8, DPP8, PSMD13, ETV4, MRPS10, HELQ, PDHA1, ZNF484, PLEKHB2, PUM3, PIH1D1, C6orf89, ZDHHC3, IPO4, UVSSA, CHCHD5, SLC5A6, NEURL4, OR8D1, PIGF,
BUB1B, MORN2, ATG16L1, KLHL7, ACIN1, GPX7, ARHGEF9, MKRN1, DYNC1I2, SREBF2, GABARAPL1, ZMYND10, RALA, LRP8, ZNF696, ZNF718, THAP6, MCF2, MIX23, DNASE2B, FIRRM, DNAJC16, WNT7B, ABCC5, RMDN3,
EIF2AK2, RPS2, AKAP10, SPART, NADSYN1, IFT80, CHTF8, ITGB1BP1, EIF2B4, C1GALT1C1, PUF60, PPIL2, GTF2H4, C3orf38, COL4A2, VRK2, ADAR, C16orf95, SIRT4, FN1, VPS37A, MISFA, TPSG1, RPS19BP1, ZC3H13,
NDUFB6, UEVLD, BLM, FAM227B, DCAKD, GLYCTK, RIPOR3, AGPAT5, LARP4, TCTN2, HYOU1, OST4, XPNPEP3, SMG1, EXD2, RIF1, C12orf43, BRPF1, TMEM160, HNRNPA3, THBS2, CIBAR1, TRIM52, LSM2, MESD,
HEXD, NELFE, SCFD2, WASHC2C, SLC2A11, DNAJC8, ALAS1, VWDE, CLNS1A, FGF7, TSPAN7, CTNNA2, CREBZF, TSR2, ADRM1, BACH2, AP2A2, PIGC, PUS1, ABCB8, FAM168A, FAM114A2, TNRC6B, FBXO45, TMEM175,
TSPAN10, SMCR8, DDOST, CAGE1, GET3, MAPK10, PMM1, UBQLN1, SUMO1, USP47, AURKA, SLC12A9, SSR2, CEP76, CLEC2D, POLR2J, TNIK, STX4, PNO1, ZDHHC6, PKN2, VTI1B, EXOSC10, CCZ1B, PRR14L,
NUDC, ABHD14B, CNNM4, TRDMT1, TICRR, MRPS28, TRMT112, GCN1, TBC1D2, KCNMB4, TCHP, FOXJ3, MRPL10, RNPEP, FDPS, ARPC4, SPOUT1, ARL14EP, ZNF133, TBPL1, APRT, ZNF444, MPC2, RPL13A, EDDM13,
STAG2, MRPL42, MIA-RAB4B, OR4X1, NDUFAB1, MRPL33, DDX55, TRIM22, CUL4B, C18orf21, RFNG, POT1, SMYD3, WTAP, DRG1, OGDH, MFN2, KCNIP2, AKR1B10, WRAP53, ATP6V1D, TMEM222, TLCD1, ZNF584, STON2,
DNAJC25-GNG10, OVCA2, TRAPPC13, PHTF2, NDUFS1, RAB5C, DDX39B, MCM7, ZNF511, GBA1, LCLAT1, HNRNPD, NABP2, SCN2A, PTPN9, ANKRD17, ALKBH8, CYP19A1, KIAA0753, SPIN2B, USE1, DDX59, EFCAB11, LTV1, EEPD1,
MRPL38, YTHDC2, RALY, RBMXL3, FAM50B, EPSTI1, LAMTOR2, THOC1, STAT3, PRPSAP2, GPS2, MRPL9, FBXO24, ZNF669, PSIP1, GCSAML, IFT38, CUZD1, VMA22, H2AX, UNC13B, ZNF195, AKT1S1, PROSER3, TSG101,
AP2B1, RBM26, ARMC1, BAP18, HOXB7, ATP5MK, NSUN5, SNRPD3, NDEL1, NOSIP, TEDC2, GHRL, SMC1A, YY1AP1, NOL12, SRI, NOM1, MICU1, DNAJC30, IKBKB, ISL2, PRPF40A, CDON, POLB, NCK1,
TANGO6, ANTKMT, CA11, SREK1, HSD17B10, HINT3, UBAP2, IDH1, GDE1, FER, PSTPIP2, CSNK1G1, LIAS, FBXO46, CLINT1, TAAR9, WDR36, BTBD19, TMEM14B, CLPB, NBR1, WASHC3, DOCK8-AS1, ZRANB2, VPS33A,
SF1, RAB3D, SDHB, GBP6, DNTTIP2, NCBP3, WDR11, MTAP, CENPS, KRT25, APLP1, KANSL3, SLC7A11, MFSD6, ZNF214, MYLK2, MEGF8, C1RL, DHX40, RBM8A, FANCG, MARVELD2, MAPK13, HCFC2, EXD1,
INTS6L, BANP, DCAF15, OSGEPL1, FH, TUBB3, CFAP119, MCUB, RASAL3, TIMM44, EPC2, CREB3L1, AGR2, SNRPE, SIPA1L1, TMEM250, FARSB, PPP3CB, UFM1, TMEM168, SLX4IP, SLC34A3, AXIN2, PGS1, ALG5,
NEDD1, QSER1, RPL34, C11orf71, DIO1, IPO5, GGPS1, SPRING, EHD4, RETREG2, PPP1R3E, WDR43, MZT2B, PRDM10, PLAAT3, ZCCHC9, VPS4B, TXN, MCTS1, FBXL5, CNOT7, TRAF4, INO80E, DDA1, TFIP11,
ZNF337, TMEM126A, POM121C, IGHMBP2, ZNF180, SEC62, ZKSCAN2, PRPF38B, UTP20, ZNF862, CCT5, MCM9, TKT, MIEF1, SETD1A, LSM8, PLK1, UHMK1, LATS1, THAP2, EFL1, MAP3K11, SGO1, BLOC1S5, YIPF2,
ZNF3, SAMM50, DENR, SMG5, C2orf78, PIBF1, GGA1, GPR35, BUD23, PIEZO2, LPL, SULT1A2, GET4, ERC1, PMFBP1, PIR, FAM185A, HIKESHI, UQCRC2, FRS3, HNRNPLL, RNF185, EIF3M, HTT, STARD10,
TRUB2, COMMD3, NAGPA, PNPLA1, TAX1BP3, SF3B4, ZC3H15, LRRC37A3, AIDA, PDCD11, PLAA, TOX4, NHP2, MADD, TIMM17A, ALDH6A1, FASTKD1, PISD, MTERF1, RPL13, FKBPL, DHX33, EPM2AIP1, HNRNPUL1, MAGT1,
TMEM132A, PRPF18, CBX8, SLC35G2, PLRG1, CYB5D1, QTRT1, DUT, FAM53C, SLC4A4, C9orf43, TSR1, CCND3, LOXL3, SDHD, DENND4C, HBS1L, AMZ2, RNGTT, ZNF580, PRPF38A, SLC7A6OS, ALKBH6, PLA2R1, SNRPA1,
PIGL, SACM1L, SGTA, PPIE, CTU1, C22orf46P, WHR1, SCARB1, PRDX1, DBT, STAP2, UMAD1, TRIR, TTBK2, ISG15, MAD2L1BP, ZNF614, PAPOLA, RPL22L1, LRP6, GUSB, TSNAX-DISC1, CCDC174, BPHL, NUP214,
RPL36A-HNRNPH2, PHAX, TFPT, PPP2R5C, RECQL, SLC19A1, MBD5, DDX3X, RPS7, ATP11B, LZIC, SLC12A6, PIEZO1, TRIM3, CBR3, SUPV3L1, GLCE, UBE2V2, FLNB, TMEM260, FKBP14, TPRKB, SLC71A2, C8orf44, PRICKLE4,
NIFK, ROPN1, ZNF177, PSMB7, CCDC57, GPATCH3, TACC3, FKBP10, VDR, GLT8D2, TXLNA, MDH2, ASB3, CLPTM1, NSFL1C, SGMS1, HADHB, TMEM39A, MLLT10, MED27, SLC39A3, ALYREF, CCDC90B, NUBPL, TNPO1,
SRPK2, RPS20, DLAT, RFX1, SLC43A1, GNAL, TARDBP, SLC36A4, RBM48, FASTKD3, RIOK1, TM2D2, GAS2, SYNCRIP, PMEL, DBF4B, ZNF346, POC5, CPT1C, FAM222B, UBL5, RPS10, IKZF5, ABCF1, PLOD3,
DHX29, TSGA10, ZHX1-C8orf76, DLGAP4, NUP42, ZNF514, MRPL18, ATP2C1, SCAF11, UPF3A, TMEM205, HSPA13, BRK1, ERI3, SUPT5H, RCC1L, TSNAX, PDCD6, QARS1, HEMK1, DEDD2, CRYZ, TEDC1, WARS2, CHCHD2,
SRBD1, EMSY, COG7, ACSM4, TPX2, ANKHD1, NDUFA13, MED10, MTA3, PHPT1, SNRNP35, CTNNA3, UGT8, ZBTB17, SMC6, NUP93, DOLPP1, PAGE5, RRS1, CLEC16A, SH3GLB1, INCENP, RNF138, HAUS5, MCM10,
CHAF1A, DCTN2, GARIN5A, MRPL52, ATXN7L1, IFT22, GPRIN2, CPA6, FAM32A, CFL1, ATP7B, SPTBN2, ZFYVE21, C2CD5, ALX3, MEF2B, NAF1, FBXO3, SLC20A2, ARIH2, PGPEP1L, CUL4A, GATB, PNKD, PLD3,
RNF212B, FAM149B1, HBD, MRPL37, SMG8, RNASEH2A, ZWINT, TTLL5, COLQ, LAMC1, TDP2, ASIC1, C11orf68, BBS4, PHF7, AGO3, SMC2, NAA40, NAT9, HEPN1, PTRH2, PUM1, PAX6, NEK9, IL10,
TMCO1, SPIN1, STPG1, MAPK14, MTF1, ADNP2, ZNF260, SCO1, SLC9B1, TMEM9B, LRRC58, UTP25, MMAB, NKIRAS1, FBXO8, CDK1, GTPBP10, ZNF350, MRPS27, AP1G1, BROX, PPP1R15A, ST3GAL2, CDC6, RHOF,
SVIP, CEP20, LYRM4, FANCD2, RARS1, SETDB2, PLSCR1, REXO4, MIMS1, BTN3A3, PRR5L, NICN1, SENP5, SLC48A1, FNIP1, DMXL1, ZNF547, IQGAP1, CACYBP, BTN2A2, PPFIA3, RPS10-NUDT3, XRRA1, LRRC46, STK16,
PTK2B, RPP14, DMXL2, MED13, RRP1, MRGPRX1, SIGLEC9, ASB7, RBM34, NHERF2, ARID4A, SRRT, DONSON, GABPB2, KDM1A, ZSWIM5, GLRX, WDR41, ZNHIT6, PITHD1, CCDC121, MTMR4, LIN9, SUGP2, DDX11,
RPL38, UFD1, SLC45A4, RRP7A, AREL1, IARS1, PDE10A, WASHC2A, SLC71A3P, AHSA1, EXD3, C5orf15, C1QB, SART1, RWDD1, ERMARD, PHLPP1, NUDT9, ZBTB38, COQ6, CLUH, SH3BGR, RBM39, ARCN1, ANKRD13C-DT,
UTP14A, KIAA1328, MRPS2, DLD, PLEKHG6, DIP2B, B4GALNT1, MAPKAPK3, TBC1D7, CFAP43, METAP1D, C4orf46, MFN1, SUPT6H, SEPTIN9, MYL12A, RNF146, HMGXB3, TYW5, WDR48, PHF21A, UBR3, PI4KA, NCSTN, ZNF559,
DEFB113, CLTA, PPP1R14D, USP3, TSLIG2, PPIB, SPTAN1, SLC25A24, LTBP4, NCK2, IL7R, NPL, AKR1B1, GIPC2, PCDHB16, SECISBP2L, DCLRE1C, OPA3, KRT5, OXCT1, HDAC6, CC2D2B, KATNBL1, CLASP1, GPC3,
FAH, SERPING1, NSL1, SPHK2, SCP2, WDR46, PTTG1IP, STAU2, H2BC17, ARFGAP2, RRM1, CDK14, TUT7, CELF1, C11orf52, GLI4, SELENOF, KCTD2, ITGAM, BLOC1S1, PET100, SOX6, PSMC4, PSCA, EXOC5,
PALLD, SLC35F5, MTHFD2, CDC42BPA, SMYD5, KDM2B, PPT2, POLR2C, GSTA1, GLMN, ARHGAP26, PACRGL, ANKIB1, RNF213, LANCL1, SNRNP27, ARNT, CASK, PFAS, WBP2, MLH1, MIF4GD, YPEL5, NRBF2, RALGAPB,
MKRN2, CCDC47, ZMYM6, SNX12, MCFD2, RP1, NPR1, FPR2, RAD21L1, FDXR, DHX57, CDC50A, USP30, UBXN2A, WDR18, TMC1, WDR59, AP5Z1, YKT6, VAMP7, SMIM20, CALM1, SCOC, EIF4A2, SREBF1,
HNRNPL, C1orf216, MRPL11, ATP5ME, CLN8, COG5, NFE2L1, DBF4, LRRC27, ATP5PO, SLC26A1, NUMBL, ZNF222, INSIG2, SPCS2, KIF22, STRN4, NSUN4, COL1A1, BRAP, SRRM3, INPP5B, SIL1, ABHD17B, NDUFAF4,
UBC, RAB1B, PTK6, TIMM8B, ZNF19, CLASP2, ANGPT1, CIC, PRKRA, ERICH5, LRRIQ1, GPANK1, ZNHIT1, MCCC2, RBM14, WDR24, ARL1, KBTBD6, TSLIG1, EAF1, BCL6, NCAPH, DUS3L, DNAJC17, DCAF8,
TCTN3, ANGPTL6, POLRMT, IGF1, OAZ3, RPS17, EIF2A, ZNF202, UBE2G2, EIF3B, ACOT2, SRGAP2, SCIN, EIF3G, ADGRE3, NOL10, OR4K17, TOMM6, NDUFAF1, AP3S1, IFRD2, ABHD12, CSTF2, MRPL43, DNAJB12,
TMEM203, TMEM107, PRPF31, DGKD, RXRB, ATE1, MIS18A, TARS2, LRRC28, ZFP41, TMCO5A, JAK2, EP300, CENPC, RTTN, ABHD13, SRSF10, CBR1, PRKD1, UBE2S, COPS9, SNX11, DIS3L, ZBTB35, ARMCX3,
CENPU, ASB8, KATNA1, TTLL1, EBNA1BP2, TAS2R14, NCAPH2, EIF3A, CRHBP, ATMIN, ZNF707, BNIP2, PRDM4, EIF5, DYNC2H1, TFEB, TOM1L1, GABPB1, RNPC3, CHRNB1, CHMP4A, RAD52, INO80B, MTCH2, KRTCAP3,
PSMD5, ATP6AP1L, DBR1, ABT1, GGCX, RPP38, MDH1B, VCPKMT, CRYL1, CTNNBIP1, ELMOD2, DIABLO, EPS8, VPS35L, NHLRC2, PKD1L2, SRPK1, ADAM9, LLGL2, HCFC1, CYSRT1, STRAP, MORF4L1, TRMT61B, RNF126,
CHSY1, PPP1R37, NUCKS1, IFT52, SNCG, LRRC45, ICA1, PKD2L2, VPS54, DRP2, MBD6, ZNF10, ESF1, SCMH1, KIF4A, EPG5, MED4, GAL3ST4, RANBP10, MTOR, STK38L, HMGN1, MYO7B, RAC3, GAN,
SPG11, FEM1A, TSEN15, GPR148, USP15, PRC1, PRRG2, SRSF9, EME1, SENP2, SLU7, ADI1, DRAM2, TARBP2, LTAP1, STAM2, PROSER1, ORMDL2, KLC1, TUT1, RAD18, TBXAS1, NUFIP1, SNRPD1, ATR,
PGAP1, LUC7L, MTIF2, PCOLCE2, PANX2, ATP2B1, RNF6, IMP4, GCC1, TMEM14C, SH3YL1, ZNF502, EPB41, NEK11, TRIP4, GZF1, CCT7, DDX1, EXTL3, NINJ2, KAT14, CENPL, MED18, SDHC, TNFRSF21,
PIGO, AK6, BRD10, PDE2A, ERI2, RHBDD1, SLF1, RBFOX1, KCTD10, IRAK4, FAM76B, CUX1, COPS6, ZC3H6, C11orf65, SETD3, ARHGEF37, OTUD7B, TUBA4B, BCKDHA, TBC1D5, EIF1AD, BAG5, SLC13A4, ITGAL,
API5, RAB3GAP1, TXNDC15, TMOD3, KIF9, ZNF699, COG8, SUGP1, CHMP1A, DTD2, TTF1, EHD1, BCL2L11, PJVK, UQCRQ, PRDX6, MED22, NCDN, CCDC137, TMEM115, IDH3B, DLG1, DYNLRB2, TM6SF1, FBXO36,
CDC26, TEX2, RIN3, CYP4F3, AP1M2, PHRF1, BRCA1, RBM41, TTC5, TAB3, TRIM16, DPH5, USP36, CLDN25, SLC60A2, DNAJB13, USP48, PTP4A2, ATAD2, RPS12, RPL35, TNFSF9, CDCA2, RPS29, EDEM2,
CNR1, HEPH, CAMKMT, CENPE, ZNF8, DCPH1, PCBP3, CFAP299, TRAK2, MAPK6, GTF2A1, COQ7, SUSD1, UBXN1, ETFBKMT, TMIGD3, SAXO5, WASHC5, PCSK7, GVQW3, PPARA, RRP8, ALG9, VPS51, ZNF830,
BTBD10, SH3BP1, EIF2S3, CHIC1, POLR2J3, NMRAL1, RAD1, HPCAL1, GPRASP3, GTF2B, SERP1, CABIN1, ZNF721, TXNRD1, CALN1, RANGAP1, RNASEH2C, MTHFD1L, TMEM184C, SRSF2, TPR, TIMM9, ZHX2, ARID1B, TZMP1,
TMEM164, NUDT19, WDR19, CASP9, DDX23, ZNF304, CCT6B, DGCR6L, SMARCE1, VPS16, MRPL13, STRADB, HARS2, SLC12A2, KDM4D, MIB2, CYB5B, MLANA, EXTL1, METTL4, VPS25, APOO, CIP2A, U2SURP, ALDOA,
NHLRC3, SMIM19, ANAPC10, HNRNPR, PRNP, MFSD11, STAT1, BBOF1, NPRL2, ZNF513, DHX37, MRPL19, ATP6V0B, EIF3H, HSPE1, SNX5, CD99L2, PLN, PRSS27, TMEM41A, METTL17, PEX13, AP2S1, WDR82, LRCH4,
GPI, CNOT2, UBE2J2, TUBB, SBNO1, SPTA1, F2RL2, SOD2, INTS10, GOLGA5, TRABD2A, MRM3, YOD1, NAA10, ZSCAN12, RPS9, SLTM, ATF7IP, SLC33A1, PDSS2, GABRB3, ATP6V1E1, UBXN11, ATAD2B, CFLAR,
ZBTB37, CIPC, SNX31, RALBP1, CDS2, ATP6V1G1, S100PBP, PFDN6, NEU3, CENPK, RUBCNL, SEC63, MAPRE2, VTA1, C1QTNF6, ATF5, ARHGAP28, CHD1, DUSP14, DDX56, TRPM7, UBASH3B, ARAP3, TRIM4, C15orf61,
PEX10, CYB561D2, TRHR, DCUN1D5, ANKMY2, EXOSC2, WDR83, TAF1A, C18orf32, TRAPPC8, PLK4, MLST8, CNOT8, RHEB, NTNG1, SLC25A33, LSM6, COX7A2, MKLN1, FKBP3, PAAT, CLN5, WARS1, AIP, ATP13A1,
NXPE1, RBM3, SAP30BP, ZNF526, C6orf120, SPRTN, MIER3, GPATCH8, MRPS23, MBD2, ADORA3, EIF3K, CCT4, ELF1, SAAL1, STRIP1, UBE4B, RPL32, RPL24, FOXK2, C20orf203, ARHGAP25, ANKS1B, PCYT1B, DPM3,
POMP, NCOA7, NXT1, DPY19L4, NDUFB9, ETV5, ATP5IF1, MATR3, MDM4, TSFM, CTCF, TPM3, NUDCD3, SMIM12, FAAP20, CHMP4B, FAM227A, DCAF1, DAPP1, TLN1, TPGS1, YTHDF2, P2RY1, ADRA1D, ZNF579,
HOXB9, FECH, USP19, ENTPD5, NDRG4, SPOPL, SMTN, PNPLA4, UIMC1, ZNF417, ZNF674, ID2, CKAP5, LYSMD3, SLC25A11, PPM1G, RBM28, LARP1, TIGAR, ZNHIT2, OSBPL9, TRAPPC2, GSK3A, TTC3, POU6F2,
SRRM2, RSL24D1, USP5, TCEANC, FN3KRP, BOLA3, KRT10-AS1, RGS12, SLC25A3, ALG10, ZNF416, FKTN, CREBBP, SEC22B, PDXK, XRCC3, TMEM259, ZNF554, CHD2, ELP4, GTPBP4, CEBPB, KBTBD2, PTPN21, NPW,
ZBTB14, ANAPC1, MRPL21, INKA2, HMGN5, TMEM106A, MRPL2, EXOC3, PHF20L1, MOSPD3, MRPS14, C19orf48P, TXLNG, HAGH, CNN3, LEMD3, MTREX, GBP2, MRFAP1L1, MSRB1, EIF2B3, FADS3, TMEM237, SAR1A, DZIP3,
LMAN2L, DET1, P2RY6, TFG, HM13, CREM, SLC6A6, SIKE1, PLXDC1, COG1, RBM18, GNPAT, ARF4, C17orf75, CLHC1, ADPRM, CDKAL1, CHERP, PARS2, SELENOH, HSPE1-MOB4, TMEM50B, IGSF23, CACUL1, KIAA0319,
SKIDA1, ZNF782, NOXA1, CGRRF1, MYH9, PRKACA, BAX, ARHGEF12, ZNF292, SPPL2B, IER2, ANXA11, EXOSC8, EPN1, MRPS17, HAPLN1, NUBP1, POLE2, GPN2, ZNF140, KMT5B, ZNF564, AMBRA1, TMEM100, RMND5B,
GFRA2, MBLAC2, ST7L, MRPL16, TBK1, GRK4, TM4SF19, RPL22, SKAP2, RBPJ, MAS1L, RPL36A, UBE2Q1, NOL3, GNL2, PPT1, IRF2BP2, DECR1, ITGA9, CHMP7, ZBED11, NR1H2, HSPA4, SRP14, UBA52,
CPSF2, RPL10, HLA-DPB1, CEP170, SGK1, RHOC, ECD, ARFGEF2, PGGT1B, LRRFIP2, RFX2, ACCS, NR2C1, ZC3H18, SENP1, RNF175, TRBV14, SPDL1, CWC22, TNKS, PURB, EVL, NCAN, CLK2, KTI12,
TXN2, DCTN4, PFN2, LSM5, C1orf105, TNFSF10, CSF1, PPP1R12C, GCLM, DDAH2, PGBD2, KAT2B, GLS, OTUD6B, MYOM2, XXYLT1, SEC13, VPS45, FBXW11, BCL9, PRKCI, SLC38A2, CDC27, C1orf54, PXMP4,
RABGGTA, ZNF839, BATF2, FEZ1, MOB1B, FBXL15, C14orf93, ADSS2, OTOF, SURF1, SP2, SHARPIN, COMMD4, BRMS1, RASAL2, MAFG, CCNT1, NME1, WDR6, PER1, TFAM, SLC38A7, FUNDC1, MTHFSD, AP3B2,
VPS33B, BUB1, STARD7, WDR83OS, SLCO2B1, NEDD4L, KBTBD7, RAB3GAP2, SMNDC1, FGF13, DLST, ARL6IP6, FGD6, SH3KBP1, SPG7, PLCG2, STX16, FDX2, RTCB, TBC1D19, LMAN2, NKAIN4, CCNQ, JOSD1, SELE,
MCEE, SART3, HSPA9, TMEM44, HSD17B11, GEMIN2, P4HB, RBBP8, HAT1, MMP9, SLC41A2, SDC3, GRHL3, CLIC2, CYTH1, FAF2, CHD8, INTS1, TRIM41, CDKL1, ADAT2, EXOSC6, BZW1, TLE4, SMIM26,
ATG14, CBR4, SUMF1, SLC39A1, BOD1L1, CDK8, GUCD1, TMEM59, MEGF11, UBN2, SYNPO, IL9, BIRC5, RPS14, MED23, PRKAG1, ACP2, SLC67A1, RPS3A, FBXL18, ARMC6, IDI1, DRC3, H2AC12, KTN1,
BNIP1, GOLGA1, TPD52L2, SMARCD1, CBX5, OSGIN1, LIG4, HECTD1, VDAC2, PLEC, ANAPC7, SIAH1, PSPH, MAK16, DXO, ARPP19, SEC31A, SCN8A, TANK, LCMT2, UGGT1, UBB, ANKRD36, MTFR1L, SNAP23,
DDX21, CLN3, FAM204A, ZBTB22, SLC9C2, DNAJB6, ABCA8, H4C1, SELENOI, STX18, CHIT1, MICOS13, TBCC, MFF, ZNF84, GRB2, ZNF398, LYST, ZNF75A, TEKT5, SYNE1, BET1, VBP1, MRPS21, STYXL1,
GANAB, LIPC, UBE2W, RBBP4, AMDHD2, DUSP21, QRSL1, KIAA0319L, SEC14L2, USP11, RNASEL, GDAP2, GID8, CEP95, MEA1, GSTO2, AIM2, FUBP3, ALG8, NPHP1, PBX1, RPS16, UQCC6, ALG14, CUL3,
CCDC167, RAB40C, MICU2, ZHX1, GART, CLEC2B, HTATSF1, AIFM1, SNRPD2, METTL2B, VPS13B, ACAD10, TDRD9, MED15, CTSC, TAF1C, SELENOM, MRPL39, NDUFAF3, H1-10, YJU2, COX19, RDH12, MBTD1, EEF1E1,
YJU2B, ZNF771, NVL, FRG1, RDH10, DELE1, PLEKHA8, FSIP1, EIF2S1, CMTM6, FAM110B, SKA1, SEL1L3, MRRF, THRAP3, RPF2, ISCA2, BEST1, TMEM128, PFKFB2, ZYG11A, ESYT3, DCP1A, VPS35, MRPL58
